# ZIC2 (Zic family zinc finger 2) (part 3 of 4)

Organism: Homo sapiens
Source: GTRD 20.06
Method: at least one ChIP-seq meta-cluster of the factor in the promoter, -1000 to +100 bp from the transcription start site

Bound genes, continued:
CACNB1, AMACR, DNTTIP2, TEX14, FMNL1, C3, ZNF239, NSMCE2, AL449423.1, ENSG00000248092, ARFGAP3, GXYLT1, YAE1, ODC1, COQ7, ENSG00000225446, PCDHGC3, SLC52A2, RSL24D1, STARD3, ARV1, ADIPOR2, AC022916.4, SGTA, KNL1,
PARP8, PIGZ, NDUFA10, TTYH3, PRIMA1, ERG28, ENSG00000270024, UBAP2L, EFL1, STOX2, ENSG00000240875, TUSC3, BLMH, SEZ6L2, LOC100128093, POLE, TMEM97, AC103724.3, TNK2, TRERF1, AC128709.1, G3BP2, ENSG00000225506, RASA4, EOLA1-DT,
CHURC1, ENSG00000241767, MIR4421, SUSD2, ENSG00000227492, TNIK, AC005828.4, GCOM1, CFAP43, MAU2, ENSG00000198106, MRNIP-DT, ZDHHC18, G3BP1, CDK18, MROH6, CATSPERD, SLC35D1, ENSG00000273472, FOXD3, TNPO1, COPE, ARG2, NFATC1, BTBD19,
MYL6, TRPV6, NAT14, SLC75A1, CD164, ZNF608, MPLKIP, MYH9, LAMTOR5-AS1, EMSY-DT, ENSG00000259348, ATP1B3, ARMCX5, PTBP2, ETNK2, AL049840.3, AP4B1, SLC38A2-AS1, POLR2L, NELFE, SNRPD3, RN7SL443P, NPHP3, SLC50A1, CCNJL,
ASCC3, ST3GAL6, TMEM86A, FAM169BP, RNVU1-7, COL18A1, ARHGAP20, TMTC4, RWDD1, LY6G6D, LINC02348, CLU, STRN, TRAF3IP3, ENSG00000232298, KANSL1, MOV10L1, BIK, APH1B, ENSG00000204860, ENSG00000282907, VIM, PGS1, WDR83, AC131971.1,
JOSD2, ENSG00000223473, AL049569.1, HBS1L, SNAPIN, ENSG00000258704, ADPRM, TBCB, TBX4, MIR4672, CPEB2, C2orf15, SNORD55, SSX2IP, PDK1, LINC01503, PAXBP1, RETREG1, FAU, ENSG00000205794, TMEM208, NBR2, OCEL1, ZBED8, ENSG00000260702,
AC004771.3, SLC4A4, C16orf89, PHF5A, MAP1LC3B, HDHD5-AS1, PSMB2, GFPT2, PIKFYVE, ZSWIM4, EMC7, CYTH1, ZNF143-AS1, MIR4665, LMAN1L, MAP6D1, RBM48, THAP7, TTC23L-AS1, ENSG00000282682, ENSG00000277108, LRRC37A6P, PLXND1, VIRMA, CAVIN3,
UBA6, NR2F1-AS1, KRTAP17-1, EHBP1L1, NAA60, EXOC6B, ELOVL6, AC008763.1, NEDD8-MDP1, BCAR3, DNAJB9, LAMTOR2, PPP2R3B, CD200, P4HTM, HINT3, PIF1, AL133240.1, TNNT1, RNU4-2, TPPP, LOC124900637, ZNF185, SGTB, NDUFS7,
AP000431.2, GFI1B, GRAMD4, YEATS2, AC108002.1, POLR2F-AS1, DENND2B, LINC01852, FBXL5, MRM1, CFAP36, TMEM106B, TPGS1, FAM21EP, NDE1, CHUK, TLCD3A, GNPDA2, IRAG1-AS1, SEM1, WDR75, ENSG00000254973, RAD52, RAB6B, PPP1R3G,
METRNL, VPS13C, CHRNG, ALKBH2, RSAD1, LINC01523, SMG6, LIG4, H2BC16P, CARMIL3, HEMK2, FAM91A1, UXS1, ELF4, CIAO2B, ENSG00000272081, RMND5B, STAU1, ISG15, TM4SF5, SLC39A7, RPL13AP26, RPL24, ENSG00000187534, PNRC2,
RN7SL326P, AC026691.1, LOC105369885, DACT3-AS1, SUPT4H1, P4HA2, TJAP1, LYRM1, TSLIG3C, DTX4, RIMKLB, MMACHC, TBX20, CCZ1B, MRPL34, ZC2HC1C, ARFRP1, ENSG00000276678, CLIP4, RPS6KA2, NFYC, SPAG4, NEO1, IGLJ5, LIG1,
TMEM258, AADACP1, ENSG00000260302, NPNT, AP1S1, STAM-DT, AC104123.1, METTL13, CYB5R2, PIPOX, PDP2, RCOR1, ITFG2, ENSG00000228265, ITPK1, TMEM59L, YY1AP1, ENSG00000267477, ENSG00000245904, GPRC5D-AS1, DDX60L, BROX, UBR7, CLDN7, SRP54,
ENSG00000261202, ENSG00000230641, IL17RA, CNOT11, TBC1D12, IL12RB1, TXNL4B, H1-10, IFI35, BCL6, ENSG00000279976, LCN15, SKOR2, GSTA4, DNMBP, AC106820.4, MAN1C1, NUP35, LNPEP, WWOX, SUPV3L1, TAF2, AL117335.1, DENND2A, AFG1L,
SETD2, PSORS1C1, BCO1, ENSG00000277496, EMSY, ANKRD63, LHX4, GOT1, SPINDOC, GSDMA, SEC23B, AL022323.2, TMEM45A, KDM3B, OXA1L, PIGP, AC022007.1, SPEF2, RAB4B, CTSC, SNORA48, TFPI2, TSC22D1, ENSG00000279771, GNA12,
TTC23L, MIOS, ENSG00000269590, ENSG00000148362, RPL15, RHOV, MGAT1, HNRNPU, ENSG00000279602, RAB25, MFF-DT, PLA2G4E, ENSG00000250651, PDE6G, GUK1, JAG2, ENSG00000275646, SEPTIN12, TTLL5, AC073912.2, ACSS3, UTP15, ENSG00000248101, EEF1D, AC017104.3,
AC068473.5, TCF7, CLIC3, ENSG00000238166, PRKAR1A, CRKL, CC2D2B, AKT2, KAZALD1, ARRB1, SNHG16, NEDD8, ENSG00000255552, GDF15, ENSG00000246095, LNCMB2, LCMT2, SCX, ENSG00000203761, ENSG00000234076, PELI2, THUMPD3-AS1, EHF, SGK3, LDLR,
TUBG2, OXSR1, SELENOW, SMCHD1, SLC5A5, MRPS7, ENSG00000260342, PDE6B, ENSG00000278655, TTC14, PDIA4, MIR132, ING2, EPHB6, TOP2A, ASS1, PIH1D1, AC093620.1, USP46, KAT2B, FBN3, AC021188.1, CHAC2, LINC01829, FBXL9P,
LINC01431, RFX1, PABPC1, H1-9P, IMPA2, STK17B, CEP152, CAMK2B, LACTB, CEP131, ENSG00000227487, MIER2, MBL1P, EPCIP-AS1, DDIT4-AS1, SCD, JOSD1, ISM2, VAMP8, ZDHHC5, CASP4, ENSG00000171570, ZNF865, FBXO45, NR2F1,
OSER1, RASAL2, ENSG00000254554, ENSG00000225806, PKNOX1, AP001476.1, FN3KRP, ADAT3, FUT1, MEF2D, FBXW11, DSTYK, PNP, ENSG00000228624, SEMA6D, TTC39A-AS1, NLE1, ITGA9, TBC1D25, PCAT7, LINC02363, LIPT2-AS1, VPS13D, CPNE5, SYNE1,
ARVCF, ENSG00000257135, DYNC1LI1, EMBP1, LAMB1, H2AC25, LINC02453, NCBP2, MIF4GD, TDO2, ERP29, PLSCR4, LINC00957, C4orf33, UBA52, EARS2, AC079336.1, DLG5, PROZ, RYR2, PPP6C, LINC03040, DONSON, LENG8, B2M,
PELP1, NKX2-5, TRIM24, AL035404.2, CAPN14, PIN4, RPP25L, ENSG00000188185, LINC01409, IFT56, SYMPK, LDB3, ADM, GNPDA1, TNKS2-DT, MIR449C, ENSG00000204055, CDKN2B-AS1, KIAA1191, FER1L5, GTPBP2, AL160408.2, NUDT14, SLC35A4, ERMAP,
MFN2, APLP2, RPLP0, ZNF687, C8orf33, RAPGEF3, CHID1, ENSG00000260657, MIR4449, NCR3LG1, RPS8, GARNL3, MAGEB2, RND2, EFTUD2, SLC16A10, ENSG00000244239, PRUNE2, TOMM20, IBA57-DT, PDLIM7, UBE2E1, ENSG00000158747, RNF144A, LOC124909376,
CACFD1, FAM131B, ITPRID2, CACYBP, PAWRP1, MGAT4B, ENSG00000265883, CD93, LINC01397, C11orf71, ENSG00000283269, STXBP2, GTF3C6, DNMT1, NRDC, H2BC14, CLYBL, ENSG00000277553, ZC3H4, SNAP23, AC005696.1, CANX, DDX59-AS1, NDUFAF7, DSG3,
LRRC75B, QTRT2, C12orf75, NFASC, ATP10D, NOC4L, BTF3, IMMP1L, NUTF2, TIGIT, ATP5PB, TMEM9B, ARHGEF17, FBXL7, TTC23, LIMS2, SNHG4, GSG1L, TULP2, CDC42EP3, ENSG00000275997, SOD1, PSME4, DUT, AL034349.1,
RASAL2-AS1, RPL41, ENSG00000249266, MAPDA, TMIGD1, LUC7L2, AHNAK, SRSF3, DNAJB4, QKI, NABP1, BOLA3-DT, PHF24, MFAP2, TADA2A, ENSG00000267314, UBFD1, SLCO4A1, RNVU1-4, NDFIP2-AS1, SLC9A6, CDH22, CCDC183, BCL2L2-PABPN1, CSTF3-DT,
AC243829.1, BOLA3, CLIC1, SND1, RPS14, C6orf62, ENSG00000139323, TYW2, URGCP, SPPL3, AC008734.2, ZNF875, PRDM5, CYSTM1, SDHAF2, CFAP210, ENSG00000253244, AL121761.1, ENSG00000280376, NDUFV2, RHBDL1, CKS1B, KIF6, SMARCE1, RPL7P12,
BACH2, NAA25, ZNF540, DPH3, DPY19L3-DT, ENSG00000281501, HELZ2, VPS37B, ENSG00000273345, IRF5, ENSG00000258982, MAP3K15, MAN2A1, ZNF213-AS1, FDFT1, ANKRD12, DENND5A, ERICH5, PSME3, MAP9, AGBL1, HNRNPA0, ENSG00000260352, MIR1470, FUBP1,
ADGRB2, NAA30, JAZF1, USPL1, SSH3, CISD3, PSMA7, NOL8, LRRC57, LOC124904634, DPY19L4, PTPDC1, PSMD9, CFAP184, NR6A1, FAM222B, DOCK11, PSTK, KCTD9, DDX27, R3HDM1, WT1-AS, NDUFS5, FCF1, ACTR10,
HDGFL3, AP003174.1, ZNF133, Z97198.1, MAFF, LINC00494, EIF3D, LINC01902, HMBS, SPECC1L, ENSG00000116957, DGAT1, BMP2K, ARMC9, GPRC5B, ENSG00000277986, ADAMTS19, MIR4258, GNB1, THAP1, MIR548AW, STN1, SDR42E1, SIDT2, JMJD7-PLA2G4B,
SPACA6, MXD3, AL121790.2, GATAD2A, NOL11, BICRA, WDFY3, STAP2, CADM4, ENSG00000267740, MET, EOLA2-DT, CSTB, ENSG00000279660, MIR141, TRAPPC9, IKZF5, COL26A1, STEAP2-AS1, MTG2, ZCCHC14, MCCC2, SMC1A, PBX1, APOL2,
TXLNG, ELMO2, ENSG00000280109, ANKRD6, KLC4, UBE2F-SCLY, SNHG5, SOCS5, PLPP3, PPP1R37, SGO1, ENSG00000244879, DNTTIP1, WDR18, CAV1, CORO2B, ANKRD7, NSUN3, KCTD20, CEBPZ, ZNF354C, UGGT2, ILDR2, C8orf88, TXLNB,
TAF13, FKBPL, SNX10, CAT, WDR11-DT, FAM3D, ADNP, SRRD, ITGA9-AS1, MIR4482, LGI2, C1QTNF8, ENSG00000268790, LINC00491, TAF1B, NHP2, OCA2, PLEKHA2, AC073050.1, POLR3F, MRPL18, PTPRA, AL162311.3, HOMEZ, SNHG21,
PRKAG2, SINHCAF, SMIM2-AS1, SMAP1, SFRP5, WNK2, PUM2, PALLD, NCK1-DT, ENSG00000166104, ADGRA2, MTCL3, AP1AR, ZNF148, ACOT9, MAT2A, RPL34P5, ENSG00000224505, CDNF, KHDC4, PFKL, LINC02280, MLF1-DT, IGSF11, TLCD2,
AIG1, PIK3R1, GAK, KCNJ5-AS1, OTOF, AC005920.1, TMC7, NT5C, ENSG00000214826, ERF, TRAP1, IBTK, ZNF564, LINC01558, PRICKLE2, LRRC51, AC024614.4, KRT78, F11R, ERAL1, ENSG00000244036, ACADS, FAXC, BLTP1, NAPA,
LOC124903667, NIT2, ENSG00000198211, ATR, THAP9, FAM117B, MIR22HG, AL391262.1, GPR162, LRRFIP2, CFAP20, TADA2B, ZNF554, TMEM132B, KMT2B, PDE4A, USP36, EOLA1, BCL2L1, NF1, GOSR2, GTF3C2-AS2, METTL15, CAMK2D, UQCRQ,
ENSG00000267519, DGAT2-DT, ZSCAN18, GUSB, ARID2, CDH23, ZNF672, ANKDD1B, PLAAT4, ZNF790, POLR1HASP, CHMP1B, AC114271.1, DMWD, EPN3, SDC1, PDCD11, GRPEL2, CNTNAP1, PGRMC2, BDNF-AS, ZNF823, RTN4R, CLPS, CTHRC1,
ARMC8, EHHADH, CEACAM7, LOC100996437, ZKSCAN5, ESYT1, DUSP16, MGST2, BCAR1, ENSG00000279407, LOC100288590, UQCRB, UCK1, ZBTB11-AS1, IGHD6-6, C3orf52, ALG10B, MIMS1, ENSG00000224988, MED24, SLC25A11, SAT2, DUSP8, HTT, LDHA,
XAB2, DNAJA2, AC034102.4, AK5, IRS4, LINC03227, KICS2, DAPK2, AGTPBP1, CROCCP3, ZBED3-AS1, SLC26A9, DENND5B-AS1, SNORD26, DBIL5P, ENSG00000231566, NOSIP, CYP2S1, AC084346.1, RNVU1-3, PTGFRN, HDAC1, TYW1B, LEKR1, RUNX1T1,
LSM8, ACAA1, FCAMR, LTF, RPL10, SLC46A1, ANP32A, ENSG00000261423, TDRD3, ANKS4B, FER1L6-AS1, USP30, SLC28A2-AS1, ENSG00000279273, TMEM268, SLCO2A1, ADPGK, ATG4C, ZNF570, ENSG00000188002, TINAGL1, NES, ADORA1, LGI1, LAMB3,
PMVK, SHC4, SORT1, SLC2A1, ENSG00000267691, TXNL1, FKBP4, RPAIN, SLC66A3, VPS9D1, KLF5, ENSG00000181222, APOBEC3G, UBE2C, SH3PXD2A, AKT1S1, IL10RB, KCNC4-DT, H2AJ, FGD3, EXTL2, AC100810.3, TNKS, NFKBID, PARP12,
SIRT2, MST1, AC013553.4, PEDS1-UBE2V1, JPH1, ENSG00000260443, ENSG00000244513, WDR4, BBS2, MGAT4A, BAZ1A, WDR1, ENSG00000231991, CNGA4, ENSG00000275198, SLC18B1, LAGE3, ENSG00000279114, ESS2, NTAN1, VMAC, AP001453.1, H2AC6, LYVE1, BORA,
SVIL, LOXL1, SH2D6, TNFSF12, RBM28, SEPTIN2, CHROMR, SLC46A3, ENSG00000226853, SART3, ENSG00000256950, COG2, XPO1, RNU6ATAC34P, ZNF391, VRK3, TTC28-AS1, AC015813.4, AC083880.1, SCN4B, ITGB4, IFT172, SNRNP200, MYO19, COX17,
MSL3, ENSG00000279613, CD7, MIR200C, MIDN, LOC124903931, TEX38, STX11, ROR2, AL357033.1, HAS2-AS1, ZCCHC9, LSM5, C11orf91, CLUHP5, DMTF1-AS1, PRR3, TAP1, SLC30A7, SIX5, ENSG00000257839, GLIDR, ENSG00000258691, ADARB2, NXN,
NDNF, TRIM14, CPSF4, RNF212, MROH5, RN7SL181P, RNU6-92P, MIR6825, CGB7, CALML4, TTC21B, CNN3, XPC, AL137802.2, GPAA1, FBXO7, H3C1, SENP5, ENSG00000260927, RPS9, MRTFB, ENSG00000235280, SNUPN, FRMPD2, NOSTRIN,
HAT1, ANXA9, SLC6A8, PPP2R1A, UBAC1, PATL2, DCAF8, AC010761.2, BSCL2, ELOVL1, PKN3, FAM76B, FANCM, GRSF1, GAS6, TMEM69, CTH, UCHL5, DLX6, MRM3, CHEK2, SNHG25, OTOG, SPTLC1, RANBP10,
RABEP1, FBXO38, A2M-AS1, STON2, IPO11, AC245052.1, GCGR, HES6, ENSG00000264300, AC027682.6, SUV39H2, HAUS5-DT, POLR1C, SLC7A7, GON7, H2BC12, TEF, PDAP1, LINC02987, AC133550.3, RPS25, BBS7-DT, DIAPH3, RPL19, ABCA7,
SRSF5, ZNF423, GDF5, ZNF252P-AS1, ARPC5, SKA2, VDAC3, LIFR, PITPNA, WDCP, FBXO42, TCAIM, LOC101927572, VPS29, ENAH, ZNF487, ENSG00000258539, CD163L1, STAG3, SETD4, SNORD95, ZNF674, CSAD, PIM1, CHCT1,
TCEA2, PXN-AS1, ENSG00000237380, ENSG00000279840, ZNF317, SURF4, AC114956.3, TMEM200C, LINC01504, CHMP4B, SLC43A2, HDAC5, METTL25B, TUBGCP5, AC027801.3, AC242426.3, VAPB, HOXA10, ENSG00000228327, CPOX, C5orf34, WARS2, BCL2L14, TAB1, TMC6,
TMEM91, WFDC10B, KCNH8, HECTD1, ENSG00000255568, EFNA3, PSMG3-AS1, VPS4A, RBFOX2, AC016257.1, LINC01089, MARCHF7, CCDC186, LINC02596, AC124067.1, NFYA, SMURF2, ENSG00000259084, MVD, MCAM, MACC1, DNAJC1, ENSG00000224786, PFKFB3, KDSR,
JDP2, LINC02980, MTMR9, LETM2, PLCG1, CRBN, GPRIN2, FAM174A-DT, LOC124900414, ATP2C2, TTC9C, PLEKHB2, AASS, STRAP, ENSG00000245468, ENSG00000004866, LINC02236, CNOT2, ENSG00000238132, SELENOK, ZNF140, FBN2, ZNF614, CLDN4, AP1M1,
MAT1A, PLEKHJ1, UNC13A, EIF1AX, NR4A2, ENSG00000064489, ENSG00000227946, HMGXB3, PHF21A, ZFP69, ENSG00000280890, CD24, NDUFB3, DNAJC28, ZNF76, ANKRD49, ZDHHC13, DHX29, ZNF561, CTNNB1, ATF4, NAXE, PREPL, SYBU, HPS6,
AMDHD2, RAD21, ERBB3, TFAP4, SPART-AS1, RSBN1, CFAP74, GPR6, NHEJ1, AP005329.3, B3GNT4, LINC01465, MCM4, LINC00937, WDR48, TPI1P2, PRRT2, NEDD4L, DUS3L, SELENOT, CREB3L2-AS1, RBM12B-DT, BANF1, OVOL3, LTK,
THOC1, KDM5A, STAMBP, ABCA4, CFL1P1, MRPL27, MBNL1, ENSG00000186184, CABP1-DT, TRAPPC10, ANAPC10, ARMH1, TIMM23B, ATIC, LINC01140, ANAPC11, NIBAN2, CORO1A, ANKHD1, UPF3A, ARHGAP45, ENSG00000259843, AL008723.2, DRICH1, AC064807.3,
ENSG00000280303, NUP214, WNK3, ENSG00000182257, ENSG00000279617, AC005342.1, RPL3, HMGB1, GCHFR, TTC19, CASP9, GVQW3, MTBP, LRP6, CCDC124, GSTCD, B3GNT5, EPRS1, AC060234.3, ENSG00000247699, DPH7, CYP27B1, UBA2, FAM219B, TSNAX-DISC1,
LMF2, MT1X, PLXNB2, RNF40, AC134312.1, KLRG2, ENSG00000231154, PRMT5-DT, MSI2, LYPD6B, ENSG00000184220, EIF2S3, RNF44, STX2, LMNA, ENSG00000251209, ENSG00000249069, LINC01629, NLGN2, AC100871.2, CACHD1, GPALPP1, RFT1, FOSL2, PPIL2,
VTI1A, GDNF, TRAPPC13, MMS22L, RO60, ERBB2, PDGFRB, OSGIN2, TPD52L1, LRRK2, VGF, ENSG00000273189, MDN1, FTSJ1, RNF208, PICALM, ENSG00000230992, EPM2A-DT, XPO5, ECE1, AC004839.2, LYPD1, KCNJ2, ENSG00000255104, CHN2,
COPS7B, DLD, FAM47E-STBD1, ABCG1, ZNF829, RSRP1, AGAP3, MIR191, AC009119.2, ENSG00000256206, BLOC1S5-TXNDC5, CNOT3, AC106791.2, EIPR1, DMTF1, LCN9, KCTD10, LINC01433, SNTG2, TMBIM6, VSTM2B, LOC124902568, MCC, MED30, RGPD8,
CREB3L2, TUSC1, RAD23B, ENSG00000255507, DTD1, ZNF256, ARID3A, ADD3, AMD1, DGKZ, USO1, TDRKH-AS1, RDH14, IRF7, ZCCHC18, ADAMTSL5, VPS16, FDXACB1, NFRKB, CISH, SLC12A6, LINC-PINT, AC027031.2, RFPL2, TMEM248,
SRCAP, EMC3, GSS, LINC02614, C6orf52, ACACA, TYMS, PANO1, LSM14B, DEFB1, TTC14-DT, SPSB4, AC013436.1, ENSG00000257137, DDX19A-DT, ZNF548, ANKS1A, AC095057.2, PCIF1, RAB17-DT, NUBP1, ZNF106, AC005786.2, CACNA2D4, PALM,
HTD2, ZNF710-AS1, ENSG00000269403, DDI2, P3H2-AS1, LTBP4, OAT, LPCAT1, ENSG00000158169, PHLDB2, UBE4A, FAAP24, SNX1, TMEM130, SUPT16H, AC092143.2, AP3S1, LIF, RRM1, HES2, AC142472.1, ZRANB3, CCDC7, AP3M2, ENSG00000233396,
FAM228B, ZNF341-AS1, GTF2I, GUSBP2, ATPAF2, TIRAP, PEMT, ATP5F1B, ZNF687-AS1, APOBEC3F, MIR2392, SIDT1, COQ5, MARK1, NDUFAF2, CEBPG, RSBN1L, H4C8, ARHGAP32, GPATCH2, EN2-DT, NCOA7, MIR770, HGS, FAM24B,
AKAP1, SNAP25, RBFOX3, SLC43A1, TMEM25, GADD45B, TET3, USP34-DT, NPHP4, TRAPPC1, TMEM65, SMIM14-DT, ENSG00000278918, ENSG00000255139, NDST1, DHX30, UBR4, ISLR2, DBX2, TRMT2A, CD68, C10orf95-AS1, SMG7-AS1, NUTM1, TIMMDC1,
SIRT6, MIR4757, SYNCRIP, CRELD1, TSPAN9, PIBF1, SNORA73A, RBPMS, SLC7A6, CDCP1, PRELID1, SLC35B2, ZDHHC9, PARP10, DDX39B, STARD3NL, MIR3189, SCMH1-DT, STOML2, PRAME, ADCY9, FKBP9, PRSS22, PPP2CA, LINC02366,
MRPL33, RBM15, RASGEF1B, C10orf90, ENSG00000261437, TMEM18-DT, ENSG00000275613, ENSG00000273154, ORC1, RAB3IL1, AC092807.3, PLCD3, GPAM, DENND4B, NAT1, PSMC6, ENSG00000279029, ULBP2, LINC01572, ZC3H3, PECR, LOC107985792, AC092118.2, ZYX, ENSG00000278144,
ARAP1, PDXDC2P, FOSB, HYCC2, ELMOD1, YTHDF2, ENSG00000272273, AMZ2P1, TSKU-AS1, BAALC, TAF15, RUFY1, ACAD8, RPLP2, PLXDC2, BUD23, CCDC191, SRA1, MPND, ZNF271P, GLIPR2, TSPEAR-AS1, RNVU1-22, ATP5MG, ATG7,
ENSG00000260806, TAFA2, THBS4, CCNJ, ENSG00000250602, MAPK13, AFDN, C8orf44, PEX11G, TTI1, PTPN9, ENSG00000272502, ZNF398, ZDHHC3, ENSG00000277782, FGD6, ST3GAL2, RCC1, GHRLOS, ENSG00000279353, ADSS2, RPS24P4, COTL1, FARP1, ENSG00000267764,
ITSN1, AC004233.2, ARHGAP29-AS1, AL161772.1, MIX23, ZNF501, PGBD5, CCNK, ENSG00000274760, LMNTD1, ASNS, TMC4, ADAP1, CPLX1, PPP3CB-AS1, WDR27, CEP43, POLR3B, KDM6A, AC008443.4, PHF20L1, AL360012.1, CPNE4, CITED2, DDX1,
JMJD6, ENSG00000226912, THTPA, DPY19L1, SEPTIN7P13, MACO1, TNFRSF12A, ZBED8L, ENSG00000270761, NUFIP2, BMERB1, CDCA5, COMMD6, DHRS4L1, BOD1, AC004771.4, AC006504.7, FOXD3-AS1, ENSG00000275359, TK2, WDPCP, PTCD2, LRRC59, EBI3, RNU5B-1,
RPS6KA1, GATA2, PTDSS1, TEKT2, ZNF786, ART5, NCAPH, ZNF165, PNKD, EFEMP2, ARHGEF18, CIT, TMIE, VOPP1, SPEG, CIMIP2C, TCTN1, TNS2, POLR1H, RNGTT, MTA3, FKTN, SRRM1, AC091133.3, SLC25A12,
MSI1, POU6F2, SUGCT, PNKP, ORAI1, SPOUT1, ANAPC1, MIR17HG, KLHL21, CCDC9, NGF, ZNF436-AS1, CCDC107, AC015795.1, KIAA1143, LHPP, ARF5, ENSG00000204709, GRB2, ESRRA, PGBD4, PPP1R12A-AS1, TLCD1, ARHGEF28, CCAR1,
ZBTB46, RAB3IP, TRMT61A, CCDC3, HAPSTR2, ELP1, ARHGEF37, ABHD1, WTAP, SYNJ1, IL4R, TOR3A, AC022098.4, PPP2R2C, CDCA3, ZMYND19, EDC3, ENSG00000244649, UBE3B, PLPP5, LINC02285, ENSG00000245958, FYN, MTSS2, SDC4,
AP001178.1, ENSG00000228201, CSNK1D, UBA6-DT, ANTKMT, ENSG00000275294, ICAM5, DMXL1, PIGU, ELP3, PHAF1, UQCC4, TSFM, SLC26A2, ZNF747, G6PC3, SHMT1, MIR3936HG, SLC29A2, ENSG00000255330, CLUH, COL4A2, RABEPK, ZHX1, MPC2,
HTR3A, SRSF9, ENSG00000271810, POLD2, NUP188, AL121578.3, ENSG00000255508, POLR3D, PTGES3L-AARSD1, IKBKB-DT, ENSG00000215483, ZMYND15, AC246787.2, SLC1A7, NARF-AS2, ENSG00000249572, RBPJ, PPP1R12A, CFAP61, KMT5B, FASTKD3, ENSG00000224727, FEM1A, POP7, PPP5D1P,
TTC1, ADARB1, WDR90, DENND3-AS1, TMBIM4, E2F5, RASL11B, KATNIP, ADGRF3, USP10, UBC, THEM4, CCDC57, MLEC, BAG5, PFAS, ENSG00000226864, LOC105373418, CA12, DNAAF4-CCPG1, LETMD1, ZNF655, EMILIN2, MOB1B, INPPL1,
ENSG00000261761, ZNF266, YWHAE, DPY19L3, TYRO3, WDR49, PHGDH, SUCO, ABCB8, ZNF644, SYAP1, ENSG00000248444, LOXL4, LINC03143, NVL, CFAP77, OTUD6B-AS1, DYNC2I2, AC024267.6, TAF9B, RABGGTB, F8, PRELID2, NOP58, WAC,
PDZD2, NCOA2, TPRN, SAV1, PLPP1, TPBGL, ENSG00000280277, H2AC8, EME1, NFIC, DOK4, SIPA1L1, ST7L, MEGF8, LAPTM4A, INPP5F, ENSG00000230866, SIGIRR, EEF2, CCL2, BUD31, PSD3, NUP107, EEF1A2, ENSG00000278050,
SDF2, PDIA2, CISD2, MTERF2, VPS50, CCT6B, ATXN1L, PHF1, CDKL3, LOC101929227, ENSG00000224322, FBXO36, TCP11L1, TBC1D17, ZNF282, RALGPS1, HEIH, SCN1B, MBIP, GFRA3, ENSG00000275693, PTCSC2, AFMID, FGF19, RNU5E-1,
PHF7, LINC00687, ENSG00000223791, MIB1, LINC02722, TM2D1, MRRF, RNU6-1301P, TMEM167B, ELANE, GTSE1, ENSG00000254699, SELENOI, CENPE, ENSG00000251445, FAIM, ENSG00000226239, RNFT1-DT, SH3BGRL3, LINC02172, ENSG00000262920, ALOX12B, DBNDD1, AHRR, COX7A2L,
STK25, FOCAD-AS1, ELL, TRIAP1, KIF2C, ZDHHC16, GFER, RUSC1, ABCD3, BLM, FLJ30679, AC084018.2, TMEM263-DT, ENSG00000231840, HSD17B1-AS1, UBE2O, NEMP2, OSTF1, INTS12, FAN1, PTK7, MECR, DMRT3, ICAM2, JKAMP,
SF3A2, PTPRF, ENSG00000228350, STX8, TGFB1, LOC105370103, DPCD, AC104964.2, R3HDM2-DT, ENSG00000251405, MILIP, ARHGAP40, EEF1AKMT2, C11orf68, ENSG00000234509, ENTPD5, AC087289.2, ZNF252P, RAB40B, PLEKHA5, KRT18P12, APBB3, CD177, VAMP1, RASSF8,
EFEMP1, SSTR5-AS1, NOP16, ENSG00000249249, ZSWIM9, RPL8, VWA3B, MIR6860, SNX12, HAGH, RUSC2, NXT1, RMDN3, IQGAP2, GTF2IRD1P1, TNFAIP2, NUP98, LSG1, TYSND1, SIRT7, ENSG00000273674, VAMP2, ZNF780A, AL158147.1, SMIM14,
STMN1, ENSG00000240180, DUSP22, AC073314.1, ENSG00000182621, LOC100287808, AC138207.4, CXADR, AC008735.2, MAST2, HOXB3, FABP5P3, VAV2, ENSG00000268061, DDC, TBP, C1QTNF1, HLTF, NOG, AL591845.1, MTREX, PARP1, NAA20, MATCAP2, PRLR,
AC098934.4, LMTK3, SPATA13, RNA5SP97, LHX6, LINC02028, ENSG00000234967, MEIS2, THBS2, RASSF8-AS1, ACADL, ENSG00000258285, LOC100652758, SPMIP2, AC025370.1, NEK8, RGL1, DIAPH1, DAPK3, AGPAT3, SFI1, MTUS1-DT, MARS2, ENSG00000278324, ENSG00000120709,
ANKRD11-AS2, TBC1D32, CCT6P3, ATP6V1D, UBQLN1, FRYL, LIMK2, ERFL, TMEM127, LRRC52, WLS, AC079313.2, CCDC88C, NR3C1, NUAK1, MRPL54, SMS, KNTC1, SETD6, PTDSS2, ENSG00000223745, BCAS2, ZNF620, AC010327.5, PSMD3,
SNORD100, SIRT3, ACYP1, TGOLN2, LOC105370024, FANCD2, TPP1, CDC42EP2, ZNF653, TONSL, CFAP298-TCP10L, KDM6B, ENSG00000236779, ING1, CDC37L1, ENSG00000272459, PIEZO1, MIR378D2HG, MRPS27, GLT8D2, RAD54B, PTP4A2, PRND, MED29, PABIR2,
TANGO6, ALYREF, GAS6-DT, N4BP1, PPP1R11, CETN3, PPP2R5C, SHKBP1, TMEM185B, ZNF292, MCPH1, AC016876.3, ENSG00000259581, AL360181.4, PLEKHM1, TET2, SSBP4, ASTN2, SYNDIG1, DDO, TARBP2, ENSG00000267287, CEP170B, ZNF121, SLC38A8,
USP8, AKR1D1, AL139099.4, GPR55, SMC3, ZNF77, LOXL1-AS1, PRPF40B, PKM, ENSG00000281010, ISG20L2, UCN, SCARB1, PROSER3, OIP5, COL9A2, ENSG00000234688, LNX2, ENSG00000244619, TMEM175, VHL, RBM47, COX7B, PHF10, PPP4R3B-DT,
CACNG2, RRP8, FMC1-LUC7L2, IAH1, SMOX, MARCHF8, RELA, NCKAP5-AS2, RNF114, EIF4H, CTDSP1, NDUFA6-DT, EP400, ENSG00000266929, CAMLG, SLC12A8, VASH1, ENSG00000258999, UGGT1, DSG1-AS1, MYCBP2-AS1, DANCR, H2BC10, GRB10, CEP95,
CSNK1G2, ZNF696, OGFOD2, RAC3, ZBTB42, LINC00881, DOT1L, ATP2A3, ATXN2L, ENSG00000229715, LARP1B, TAFAZZIN, POU2F1, NAF1, ENPP5, RNF130, UNC93B1, SEMA3B, MIR602, HAO1, SLC41A3-AS1, TRMT61B, MRFAP1L2, PCCB, ENSG00000227911,
BMAL2, USP43, CDKN2A, LOC392787, WRAP73, C12orf42, FBXL16, GSTO1, RAB11FIP1, PPM1K, KIF27, ZBTB21, CASTOR1, METTL25, ARMC6, BHLHE40-AS1, PNRC1, ESPL1, FAM76A, PLCB3, SIK3, PREX2, FZD1, AC126773.6, AP000879.2,
AC073508.3, HMGCR, ZFAND6, FMC1, FGL2, KREMEN1, DUT-AS1, ENSG00000228293, ZFHX2, HAPSTR1, ABCC5-AS1, FKBP7, LGALS1, ZNF503-AS2, TSKU, PDE7B, AC079305.1, ENSG00000249333, NBEAL1, NUBP2, ZNF169, PXMP2, PRKAB1, ENSG00000216906, COL14A1,
PRPF40A, ARHGEF1, ENSG00000279590, PRKAA2, ALKBH5, RSPH1, RPS28, FBXO22, C1QL1, NUP42, ENSG00000251670, ENSG00000280186, LYRM7, CRLF3, OLFML3, SPAG7, TMEM190, KRT10-AS1, MAK16, CAMKK1, ENSG00000260233, ENSG00000229862, NCK1, PTP4A3, KDM4A,
AC015813.1, REXO2, BRIX1, ENSG00000237054, SEPTIN8, H2AC17, CCER2, NBPF25P, HYKK, DNAJB2, ZNF295-AS1, COQ6, SORBS2, RPS11, EMX2OS, AC090607.5, LRRC8B, LOC105373974, GPR161, REXO1, ARRDC1, SCFD2, LOC105372480, TYK2, MIR212,
ENSG00000188365, CFAP73, MARCHF5, GOLGA1, STX1A, UGT8, SPIRE2, CPEB4, RPH3AL, GUSBP11, STX16, CAMTA2, TRIM52, SORBS3, DCP1A, ENSG00000237980, MAN2B2, ZDHHC2, AC034245.1, HSPA14, HIRIP3, IFT74, REM2, TCAP, ARHGAP26,
SHROOM3, CREB3L4, FDXR, IDUA, ELOA, SMARCAD1-DT, ZNF251, RALGDS, FBXW5, NDUFS2, C9, MGLL, SNAP29, LNC-RHL1, YJU2B, ACVR2B, SMU1, CCDC18, MIR5580, DLGAP4-AS1, ATAD2, AC025287.2, PEX12, ARF4, KIAA1217,
SNORD1C, AP002807.1, PELP1-DT, ANAPC2, ENSG00000259717, ENSG00000268133, ENSG00000227243, ENSG00000255050, LINC01126, GABRE, TBC1D24, POLR1G, AJ003147.2, TLE1-DT, ACTR3C, GORASP1, XKR4-AS1, ZNF787, ENSG00000278993, SUSD6, ZNF81, GCH1, HOXD10, NMRK1, WDR35-DT,
C15orf62, C1orf21, TXNDC5, PRADC1, ENSG00000260641, MKNK2, ASB8, ADAM12, NDC80, ENSG00000225511, CDC25C, NAMPT, MRNIP, HACL1, NDRG2, EIF2AK3, RGS5, RHBDF1, SOCS7, CPT1A, HAUS5, ARHGEF39, PLA2G4C, STX5-DT, WDR11,
PICK1, ERRFI1, TRAM1, AC093484.4, AC009093.4, TOPBP1, AL359711.2, CDC42BPA, HSD17B12, BMAL1, BCL2L2, ZNF181, OIP5-AS1, SKP2, LOC124900275, SNTB2, ZMPSTE24, STK24, DRC10, CRYM, GMEB2, RGS3, ENSG00000259827, POFUT3, GCC2,
SNCAIP-AS3, MTERF3, C22orf46P, RPL13A, IFT25, ATP5MC1, ZBTB49, CCDC63, ADAM8, RPL21, UBTF, UBE2V2, PAM, STX12, ZNF284, HARS2, C21orf58, MTDH, H2BC6, MSRB1, PHF12, UCN2, HOXC4, ENDOV, ENSG00000234350,
SNAP91, TPD52L2, ARB2A, MCOLN2, DCAF11, STOML1, TLN2, VAX2, TCP11L2, ENSG00000267432, RB1-DT, JADE2, PPP1R14B-AS1, PLSCR1, KNSTRN, KRAS, BTBD6, POLG, LRP3, RNU4ATAC, ASPH, PARAIL, PLA2G4F, GBA1, MIR3619
